GO term: U2-type prespliceosome
Species: Arabidopsis thaliana
Database: Gene Ontology annotations
Description: A spliceosomal complex that is formed by association of the 5' splice site with the U1 snRNP, while the branch point sequence is recognized by the U2 snRNP. The prespliceosome includes many proteins in addition to those found in the U1 and U2 snRNPs. Commitment to a given pair of 5' and 3' splice sites occurs at the time of prespliceosome formation.
Identifier: GO:0071004
Synonyms: major prespliceosome
Parent terms: is a U2-type spliceosomal complex; is a prespliceosome
Aspect: cellular component
Evidence codes: IBA biological aspect of ancestor; IEA electronic annotation

Genes annotated directly (1):
- AT4G03120 (C2H2 and C2HC zinc fingers superfamily protein): part of, IEA

Genes annotated directly: part of, IBA (28):
AT1G14640, AT1G14650, AT1G18050, AT1G60900, AT2G32600, AT2G33435, AT2G43960, AT3G10845, AT3G11500, AT3G27600, AT3G48835, AT3G48840, AT3G49130, AT4G16200, AT5G06520, AT5G12280, AT5G44500, AT5G51410, AT5G64270, ATU2AF65A, EMB2816, PRP39, PRP39-2, PRP40A, PRP40B,
smB, SNRNP-G, U1-70K
